# tracheal metamere 1

Organism: Drosophila melanogaster
Source: Alliance of Genome Resources curated wild-type expression

Metameric subdivision of the tracheal system that originates in the mesothoracic segment (T2). As well as tracheating the mesothoracic segment, the major trachea of this metamere extends into all segments anterior to T2.

Genes expressed here (2):
- hth (homothorax): (third instar larval stage, immunohistochemistry) PMID:18455715
- exd (extradenticle): (third instar larval stage, immunohistochemistry) PMID:18455715

Further genes annotated to more specific terms (2):
sty, unpg

Identifier: FBbt:00005026
Synonyms: Tr1
Parent terms: is a dorsal ectoderm derivative; is a thoracic tracheal metamere
Child terms with annotated genes: larval tracheal branch of Tr1 (2)
